Spinocerebellar Ataxia 51
Rattus norvegicus, Rat Genome Database disease ontology annotations

An autosomal dominant neurologic disorder characterized by progressive gait abnormalities, ataxia, and dysarthria. Caused by heterozygous trinucleotide (CAG)n repeat expansion in the THAP11 gene on chromosome 16q22.

Identifier: DOID:9009177
Synonyms: SCA51
Parent terms: is a autosomal dominant cerebellar ataxia
Evidence codes: ISO sequence orthology

Genes annotated directly (1):
- Thap11 (THAP domain containing 11): ISO from OMIM
